Gene list: PMC7082880 F2
Species: Homo sapiens
Database: Enrichr library PFOCR Pathways 2023
Study: PMC7082880
Set type: genes read from a pathway figure of a published paper
Resource: https://pfocr.wikipathways.org/

Genes (16):
- MUSK (muscle associated receptor tyrosine kinase)
- GSK3B (glycogen synthase kinase 3 beta)
- FZD2 (frizzled class receptor 2)
- ATF2 (activating transcription factor 2)
- TEF (TEF transcription factor, PAR bZIP family member)
- ABI1 (abl interactor 1)
- APC (APC regulator of Wnt signaling pathway)
- RYK (receptor like tyrosine kinase)
- LATS1 (large tumor suppressor kinase 1)
- FYN (FYN proto-oncogene, Src family tyrosine kinase)
- LATS2 (large tumor suppressor kinase 2)
- JUN (Jun proto-oncogene, AP-1 transcription factor subunit)
- STAT3 (signal transducer and activator of transcription 3)
- RNF43 (ring finger protein 43)
- CDC42 (cell division cycle 42)
- PTK7 (protein tyrosine kinase 7 (inactive))
